Organism: Homo sapiens
Source: miEAA, miRBase Seed family mature

microRNAs (1):
hsa-miR-1285-5p

microRNA set: AUCUCAC
